GO term: phosphotransferase activity, for other substituted phosphate groups
Species: Saccharomyces cerevisiae S288C
Database: Gene Ontology annotations
Description: Catalysis of the transfer of a substituted phosphate group, other than diphosphate or nucleotidyl residues, from one compound (donor) to a another (acceptor).
Identifier: GO:0016780
Parent terms: is a transferase activity, transferring phosphorus-containing groups
Child terms with annotated genes: UDP-N-acetylglucosamine-dolichyl-phosphate N-acetylglucosaminephosphotransferase activity (1); holo-[acyl-carrier-protein] synthase activity (3); CDP-alcohol phosphatidyltransferase activity (5); phosphatidyltransferase activity (1); mannose-ethanolamine phosphotransferase activity (4)
Aspect: molecular function
Evidence codes: IEA electronic annotation

Genes annotated directly: enables, IEA (6):
- CPT1 (diacylglycerol cholinephosphotransferase)
- PIS1 (CDP-diacylglycerol--inositol 3-phosphatidyltransferase)
- EPT1 (bifunctional diacylglycerol cholinephosphotransferase/ethanolaminephosphotransferase)
- ALG7 (UDP-N-acetylglucosamine--dolichyl-phosphate N-acetylglucosaminephosphotransferase)
- CRD1 (cardiolipin synthase)
- CHO1 (CDP-diacylglycerol-serine O-phosphatidyltransferase)

Further genes annotated to more specific terms (8):
- FAS2 (trifunctional fatty acid synthase subunit FAS2)
- GPI11 (mannose-ethanolamine phosphotransferase GPI11)
- GPI13 (mannose-ethanolamine phosphotransferase GPI13)
- LAS21 (mannose-ethanolamine phosphotransferase LAS21)
- LYS5 (holo-)
- MCD4 (mannose-ethanolamine phosphotransferase MCD4)
- PGS1 (CDP-diacylglycerol--glycerol-3-phosphate 3-phosphatidyltransferase)
- PPT2 (holo-)
